retinitis pigmentosa 89
Drosophila melanogaster, Alliance of Genome Resources disease annotations

A retinitis pigmentosa characterized by onset of retinitis pigmentosa in the first decade of life and additional features of ciliopathy that has material basis in heterozygous mutation in the KIF3B gene on chromosome 20q11.21.

Identifier: DOID:0112146
Synonyms: RP89
Parent terms: is a autosomal dominant disease; is a retinitis pigmentosa
Evidence codes: IEA electronic annotation

Associated genes (1):
- Klp68D (Kinesin-like protein at 68D): implicated via orthology, IEA based on KIF3B (Hsa)
